# PMC9331024-12967 2022 3531 MOESM4 ESM.xlsx-DEGs-Down-regulated Genes WithoutCRS Vs CRSgrade1

Organism: Homo sapiens
Source: Enrichr library Rummagene signatures
Set type: gene sets mined from supplementary tables of open-access papers
Resource: https://rummagene.com/

Labelled down (9):
- ALDOC (aldolase, fructose-bisphosphate C)
- CD27 (CD27 molecule)
- CISH (cytokine inducible SH2 containing protein)
- CPT1B (carnitine palmitoyltransferase 1B)
- PFKFB4 (6-phosphofructo-2-kinase/fructose-2,6-biphosphatase 4)
- PPT2 (palmitoyl-protein thioesterase 2)
- PRICKLE3 (prickle planar cell polarity protein 3)
- TNFRSF11A (TNF receptor superfamily member 11a)
- ZBTB16 (zinc finger and BTB domain containing 16)

Study: PMC9331024
